Organism: Homo sapiens
Source: KEA3, mentha library
Content: binding partners from mentha

Interacting proteins (39):
AP1M2, ECSIT, YWHAH, YWHAE, NOS3, A2M, BLMH, IFIT3, FBXW4, GCDH, RPP30, LOXL4, OGA, RNLS, FBXL12, LONP1, SNTB2, YWHAB, PRDX2, PRAM1, APOE, RAD23A, PAXIP1, EGFR, EXOSC1,
DNAJB1, CDK5, RAB3D, STAMBPL1, EXOC6, YWHAZ, ELAVL3, CYP2C8, IFIT5, RNF32, APP, PSEN2, RAB3A, CYP2C9

Kinase: MAST1 (microtubule associated serine/threonine kinase 1)
